microRNA set: negative regulation of T cell differentiation
Species: Homo sapiens
Database: miEAA, miRPathDB GO Biological process mature

microRNAs (6):
- hsa-miR-153-3p
- hsa-miR-193a-3p
- hsa-miR-205-5p
- hsa-miR-21-5p
- hsa-miR-4467
- hsa-miR-503-3p
